semaphorin-plexin signaling pathway
Bos taurus, Gene Ontology annotations

The series of molecular signals generated as a consequence of a semaphorin receptor (composed of a plexin and a neurophilin) binding to a semaphorin ligand.

Identifier: GO:0071526
Synonyms: semaphorin-plexin signalling pathway
Parent terms: is a cell surface receptor signaling pathway
Aspect: biological process
Evidence codes: IBA biological aspect of ancestor; IEA electronic annotation; ISS sequence or structural similarity

Genes annotated directly (4):
- RAC1 (Rac family small GTPase 1): involved in, ISS
- ARHGDIA (Rho GDP dissociation inhibitor alpha): involved in, ISS
- MET (MET proto-oncogene, receptor tyrosine kinase): involved in, IEA; ISS
- TYROBP (transmembrane immune signaling adaptor TYROBP): involved in, ISS

Genes annotated directly: involved in, IBA; IEA (5):
SEMA3C, SEMA3E, SEMA4A, SEMA4D, SEMA6D

Genes annotated directly: involved in, IEA (15):
- CRMP1 (collapsin response mediator protein 1)
- PLXNA4 (plexin A4)
- PLXNB2 (plexin B2)
- EDN1 (endothelin 1)
- NRP1 (neuropilin 1)
- TREM2 (triggering receptor expressed on myeloid cells 2)
- KDR (kinase insert domain receptor)
- FARP2 (FERM, ARH/RhoGEF and pleckstrin domain protein 2)
- ERBB2 (erb-b2 receptor tyrosine kinase 2)
- NRP2 (neuropilin 2)
- PLXNC1 (plexin C1)
- SH3BP1 (SH3 domain binding protein 1)
- RHOA (ras homolog family member A)
- EDNRA (endothelin receptor type A)
- PLXNA2 (plexin A2)

Genes annotated directly: involved in, IEA; IBA (5):
PLXNA3 PLXNB1 PLXNB3 PLXNA1 PLXND1

Genes annotated directly: involved in, IBA (8):
SEMA5B, SEMA6A, SEMA4B, SEMA3A, SEMA3G, SEMA6C, SEMA3B, SEMA5A
